Organism: Homo sapiens
Source: miEAA, NPInter precursor

microRNAs (1):
- hsa-mir-32

microRNA set: RPL27AP
